Transcription factor: ZNF208 (zinc finger protein 208)
Species: Homo sapiens
Database: ChEA3 tissue library, innate immunity
Content: genes co-expressed with the factor in samples of this tissue

Co-expressed genes (300):
PRSS27, TRIM73, TSPAN10, RP11-566K19.12, FMO3, SACK1F, RHBG, PRR19, PNLIPRP1, AC073333.1, ANKS4B, MRPS17P1, CA5A, NUGGC, LRRC74B, ADGRD2, ZNF665, MS4A10, CDH18, ZNF724, FAM221A, AC005086.1, FAM153CP, PLPP2, RP11-310N16.1,
TCF23, PPP1R13L, GCNT3, AC019109.1, NANOG, TRPM6, RP5-1000K24.2, ZNF595, RP11-111M22.2, CYP4F8, RP11-124D2.7, TRAPPC2, ZNF716, ZNF556, STAP2, PDE11A, ZNF383, IGHVII-23-1, LRRC57, NPFFR1, RHD, RPS6P20, RP11-15G8.1, C2orf81, AC009967.3,
CDHR4, ZNF321P, C2CD3, SLC25A16, RP3-449O17.1, ABHD1, USHBP1, CFAP74, EFCAB12, ZNF157, EML6, CTSLP2, CYP3A5, TSSC2, DAND5, MOG, SPINK9, AL354828.2, TRIM72, MANSC1, SIM2, RP11-307A17.2, SCNN1A, ZNF527, MYCBPAP,
RP11-270M14.1, SCRG1, SPIRE2, STPG1, SLC35E3, CHST6, HSD17B2, WDR31, VSIG1, HYKK, CLDN4, CTC-543D15.1, FAM153B, FLJ42102, RPL21P122, ZNF70, MPLKIP, YWHAQP5, ZBTB8B, TYRO3, BHMT2, ZNF891, IZUMO2, HINFP, PTCHD1,
TMEM116, RP11-382D8.5, PKD1L2, TERB1, RP11-44D5.1, PDE6A, PCDHB1, RASEF, LMOD3, AL353898.1, ZNF662, ASPA, SLCO1A2, PGBD4, GTF2IRD2, ZNF396, RAD51D, ZNF114, PCDHGA6, TMEM78, KIR3DX1, TRIML2, AC000095.12, BTNL9, AGMAT,
EFCAB5, LRRC2, ZNF66, CTD-2521M24.4, RP11-358L22.2, ADRA1A, ZBTB8A, ZNF426, NUP42, MLANA, WDR93, AL023875.1, ETFBKMT, ZNF490, MINAR2, RAD52, RPS6KA5, SLC26A8, TNR, FADS6, ZNF829, MCF2L2, RSPH10B, LRTOMT, AC005281.1,
C10orf67, RP11-586D19.1, GABPB2, ANKRD62, CCL16, AGBL4, PDZD7, HERC2P8, ACSL6, LYPD5, SAG, SLC9A4, FBXL18, PCSK7, MAP3K15, ZNF850, HERC2P5, DNAJC22, PCBD2, CFAP107, CATSPERG, NOS1, TMEM213, CRPPA, C15orf40,
STMND1, EFCAB3, ELAPOR1, AC105339.1, PGM5P2, SLC15A1, VSTM4, EFCAB6, ZNF674, RBFOX3, MED15P9, PDE4C, PTGES3L, RAD54L2, CYB5R5, RP11-2I17.1, CTD-2026D20.3, TBXA2R, ALG14, NEK5, PLXDC1, AGBL1, SPP2, GPR4, TLR10,
DEPDC4, MYO15A, ZNF788P, C6orf132, CNKSR3, RBM22P2, GSTO2, UBE2Q2P2, DMAC2L, GEMIN6, KIF6, NT5DC3, C4orf36, INGX, IYD, RP11-749H20.3, GP2, TMEM40, MYLK3, MORN3, ZNF283, NRDE2, PLA2R1, MARVELD3, SLC26A4,
KLB, MARVELD2, MTFMT, SULT2A1, FRMPD1, OLA1P2, FUT2, EYS, SYT12, WFDC1, UBE2Q2P1, GOLGA6L22, KCNJ16, RNFT2, AC012454.4, CASP16P, DNAH9, ATP1A4, RP5-1198O20.5, MOGAT3, ZNF568, CAPS, ADAMTSL3, RP11-791G16.2, RP11-515E23.1,
SPATA4, CYP8B1, AC156455.2, ZC3H8, RP11-44F14.1, CTC-281F24.3, AP1S3, SLC36A2, NMNAT1, OR7D2, FAM228B, RSPH10B2, SHROOM4, GUSBP2, ZNF26, SIGLEC8, CFAP97D1, RP11-583F2.1, SCLY, ANKRD30B, CRX, AC073065.3, TPD52L1, APOBEC3D, METTL8,
CYP1A2, CHST12, GTF2IP7, YIPF4, XXBAC-BCX105G6.12, KLRD1, AL354828.1, ZNF793, RPL21P135, RP11-730A19.5, ZNF442, ZNF430, AC063976.7, AGXT, ATP8B3, SLC60A2, EFCAB11, GRAMD4P3, RASSF6, CCR4, ADAMTSL2, HRG, AC009060.1, C4BPB, SLC3A1
